Organism: Gallus gallus
Source: Gene Ontology annotations
Aspect: biological process
Evidence codes: IBA biological aspect of ancestor; IEA electronic annotation

Genes annotated directly (2):
- TNNT2 (troponin T2, cardiac type): involved in, IEA
- MYH7 (myosin, heavy chain 7, cardiac muscle, beta): involved in, IBA; IEA

GO term: muscle filament sliding
The sliding of actin thin filaments and myosin thick filaments past each other in muscle contraction. This involves a process of interaction of myosin located on a thick filament with actin located on a thin filament. During this process ATP is split and forces are generated.
Identifier: GO:0030049
Parent terms: is a actin-myosin filament sliding; part of muscle contraction
